# regulation of pH (GO:0006885)

Organism: Rattus norvegicus
Source: miEAA, GO Annotations indirect mature

microRNAs (6):
- rno-let-7e-5p
- rno-let-7f-5p
- rno-miR-21-5p
- rno-miR-218a-5p
- rno-miR-292-5p
- rno-miR-342-3p
